# osteoblast development

Organism: Mus musculus
Source: miEAA, miRPathDB GO Biological process mature

microRNAs (1):
- mmu-miR-2861
